focal adhesion assembly (GO:0048041)
Gallus gallus, miEAA, GO Annotations indirect mature

microRNAs (1):
gga-miR-221-3p
